Organism: Homo sapiens
Source: miEAA, NPInter mature

microRNAs (29):
- hsa-miR-105-3p
- hsa-miR-106a-3p
- hsa-miR-106b-3p
- hsa-miR-1224-3p
- hsa-miR-140-3p
- hsa-miR-155-3p
- hsa-miR-20b-3p
- hsa-miR-216a-3p
- hsa-miR-223-3p
- hsa-miR-25-3p
- hsa-miR-3158-3p
- hsa-miR-3161
- hsa-miR-363-5p
- hsa-miR-367-3p
- hsa-miR-4275
- hsa-miR-4287
- hsa-miR-4299
- hsa-miR-448
- hsa-miR-497-3p
- hsa-miR-499a-3p
- hsa-miR-511-5p
- hsa-miR-519d-3p
- hsa-miR-526b-3p
- hsa-miR-548q
- hsa-miR-582-3p
- hsa-miR-630
- hsa-miR-92a-1-5p
- hsa-miR-92b-3p
- hsa-miR-93-3p

microRNA set: EHBP1
